response to cycloheximide (GO:0046898)
Mus musculus, miEAA, GO Annotations indirect mature

microRNAs (1):
mmu-miR-15a-5p
